Organism: Xenopus laevis
Source: Alliance of Genome Resources disease annotations
Evidence codes: IEA electronic annotation

Associated genes (4):
- aqp4.S (aquaporin 4 S homeolog): marker via orthology, IEA based on AQP4 (Hsa)
- aqp1.L (aquaporin 1 (Colton blood group) L homeolog): marker via orthology, IEA based on AQP1 (Hsa)
- aqp4.L (aquaporin 4 L homeolog): marker via orthology, IEA based on AQP4 (Hsa)
- aqp1.S (aquaporin 1 (Colton blood group) S homeolog): marker via orthology, IEA based on AQP1 (Hsa)

Disease: central pontine myelinolysis
A demyelination disease that is characterized by severe damage to the myelin sheath of the pons' nerve cells and has symptom acute paralysis, has symptom dysphagia, and has symptom dysarthria.
Identifier: DOID:636
Synonyms: central pontine myelinoclasis; extrapontine myelinoclases; extrapontine myelinoclasis; extrapontine myelinolysis; osmotic demyelination syndrome
Parent terms: is a demyelinating disease; is a Metabolic Brain Diseases
